CLCNKA
Homo sapiens, Harmonizome dataset Pathway Commons Protein-Protein Interactions

chloride channel, voltage-sensitive Ka. This gene is a member of the CLC family of voltage-gated chloride channels. The encoded protein is predicted to have 12 transmembrane domains, and requires a beta subunit called barttin to form a functional channel. It is thought to function in salt reabsorption in the kidney and potassium recycling in the inner ear. The gene is highly similar to CLCNKB, which is located 10 kb downstream from this gene. Multiple transcript variants encoding different isoforms have been found for this gene. [provided by RefSeq, Jul 2008] (NCBI Entrez Gene Database, 1187)

Link: http://www.ncbi.nlm.nih.gov/gene/1187
Set type: interacting protein
Association: protein-protein associations from low-throughput or high-throughput protein-protein interaction data
Measurement: association by data aggregation

Genes (1):
- HNF4A (hepatocyte nuclear factor 4 alpha)
